Organism: Homo sapiens
Source: MSigDB 2026.2.Hs, Human Phenotype Ontology

Members (8):
CAPNS1, GAA, HADHB, LMNA, MYZAP, NRAP, PSMB9, TTR

Gene set: HP_ELEVATED_CIRCULATING_NT_PROBNP_CONCENTRATION
Elevated circulating NT-proBNP concentration. The concentration of NT-proBNP (= N-terminal pro-B-type natriuretic peptide, = N-terminal prohormone of brain natriuretic peptide) in the blood circulation is above the upper limit of normal. []
Exact source: HP:0031185
